microRNA set: GO0051045 negative regulation of membrane protein ectodomain proteolysis
Species: Homo sapiens
Database: miEAA, miRWalk GO mature

microRNAs (16):
hsa-let-7e-5p, hsa-miR-1-3p, hsa-miR-103a-3p, hsa-miR-106a-5p, hsa-miR-124-3p, hsa-miR-16-5p, hsa-miR-181b-5p, hsa-miR-18b-5p, hsa-miR-21-5p, hsa-miR-221-3p, hsa-miR-222-3p, hsa-miR-26b-5p, hsa-miR-30c-2-3p, hsa-miR-335-5p, hsa-miR-423-5p, hsa-miR-519a-3p
